Organism: Homo sapiens
Source: Harmonizome dataset HMDB Metabolites of Enzymes
Set type: metabolite
Association: protein-metabolite associations by manual literature curation
Measurement: association by literature curation

Genes (34):
CPT2, LIPG, PNPLA3, APOE, DGAT2, CPT1A, LPL, MOGAT3, LIPA, PNPLA4, P4HB, PNLIPRP1, APOA5, APOA1, LIPF, CPT1B, SLC27A1, APOB, APOA4, APOC3, DGAT1, PLB1, CEL, MTTP, MOGAT1,
MOGAT2, PNLIPRP2, CETP, LIPE, PNLIP, LIPC, CES1, MGLL, CD36

Gene list: TG(20:3n6/18:4(6Z,9Z,12Z,15Z)/22:5(4Z,7Z,10Z,13Z,16Z))
Link: http://www.hmdb.ca/metabolites/HMDB53945
